Organism: Homo sapiens
Source: Probes & Drugs

Targets (9):
- CCNA2 (cyclin A2): cellular pActivity 8.64
- MYLK3 (myosin light chain kinase 3): inhibitor; biochemical pActivity 6.01
- BMP2K (BMP2 inducible kinase): inhibitor; biochemical pActivity 6.29
- CDK16 (cyclin dependent kinase 16): inhibitor; biochemical pActivity 5.73
- CDK1 (cyclin dependent kinase 1): inhibitor; biochemical pActivity 8.0
- CDK2 (cyclin dependent kinase 2): inhibitor; biochemical pActivity 6.01
- TNIK (TRAF2 and NCK interacting kinase): inhibitor; biochemical pActivity 5.71
- CAMK1G (calcium/calmodulin dependent protein kinase IG): inhibitor; biochemical pActivity 5.75
- AAK1 (AP2 associated kinase 1): inhibitor; biochemical pActivity 5.93

Compound: GW276655
